Disease: Kyphosis
Species: Homo sapiens
Database: Comparative Toxicogenomics Database
Identifier: MESH:D007738

Marker or mechanism genes (5):
- PLOD1 (procollagen-lysine,2-oxoglutarate 5-dioxygenase 1): PMID 15666309
- LTBP3 (latent transforming growth factor beta binding protein 3): PMID 11790802
- SLC26A2 (solute carrier family 26 member 2): PMID 18925670
- PARP1 (poly(ADP-ribose) polymerase 1): PMID 20561897
- SLC39A13 (solute carrier family 39 member 13): PMID 18985159
